# protein-containing complex assembly

Organism: Homo sapiens
Source: Gene Ontology annotations
Aspect: biological process
Further genes annotated only to more specific terms: 1373
Evidence codes: IDA direct assay; IEA electronic annotation; IMP mutant phenotype; ISS sequence or structural similarity; NAS non-traceable author statement; TAS traceable author statement

The aggregation, arrangement and bonding together of a set of macromolecules to form a protein-containing complex.

Genes annotated directly (112):
- ADD2 (adducin 2): involved in, IDA PMID:18347014
- ANKS4B (ankyrin repeat and sterile alpha motif domain containing 4B): involved in, IMP PMID:26812018
- AP2M1 (adaptor related protein complex 2 subunit mu 1): involved in, TAS PMID:7989329; IEA
- APBA1 (amyloid beta precursor protein binding family A member 1): involved in, TAS PMID:9614075; TAS PMID:9753324
- APC (APC regulator of Wnt signaling pathway): involved in, IDA PMID:16188939
- AXIN1 (axin 1): involved in, IDA PMID:16601693
- BECN1 (beclin 1): involved in, IDA (part of autophagy) PMID:25891078
- CAPG (capping actin protein, gelsolin like): involved in, NAS PMID:1322908
- CAPZA1 (capping actin protein of muscle Z-line subunit alpha 1): involved in, TAS PMID:9331217
- CAPZA2 (capping actin protein of muscle Z-line subunit alpha 2): involved in, TAS PMID:9331217
- CARD10 (caspase recruitment domain family member 10): involved in, NAS PMID:11259443
- CD247 (CD247 molecule): involved in, IDA PMID:9485181
- CD2AP (CD2 associated protein): involved in, TAS PMID:10339567
- CD3E (CD3 epsilon subunit of T-cell receptor complex): involved in, NAS PMID:9886373
- CD3G (CD3 gamma subunit of T-cell receptor complex): involved in, NAS PMID:12794121
- CD40 (CD40 molecule): involved in, TAS PMID:10748139
- CD74 (CD74 molecule): involved in, ISS
- CLDN14 (claudin 14): involved in, TAS PMID:7644498
- CREBBP (CREB binding lysine acetyltransferase): involved in, TAS PMID:7913207
- CSNK2B (casein kinase 2 beta): involved in, NAS PMID:19324893
- DARS1 (aspartyl-tRNA synthetase 1): involved in, TAS PMID:8449960
- DET1 (DET1 partner of COP1 E3 ubiquitin ligase): involved in, IDA PMID:14739464
- DHX9 (DExH-box helicase 9): involved in, IDA PMID:23361462
- DLG4 (discs large MAGUK scaffold protein 4): involved in, IDA PMID:15496675
- DMD (dystrophin): involved in, IEA; ISS (occurs in skeletal muscle tissue) PMID:19198614; ISS (occurs in cardiac muscle cell) PMID:20080623
- DMTN (dematin actin binding protein): involved in, IDA PMID:18347014; ISS; IEA
- DNAJB12 (DnaJ heat shock protein family (Hsp40) member B12): involved in, IDA PMID:27916661
- DNAJB14 (DnaJ heat shock protein family (Hsp40) member B14): involved in, IDA PMID:27916661
- DRC4 (dynein regulatory complex subunit 4): involved in, NAS (part of cilium organization; occurs in axoneme) PMID:26387594
- ELOB (elongin B): involved in, TAS PMID:7660129
- FANCA (FA complementation group A): involved in, TAS PMID:9398857
- FANCC (FA complementation group C): involved in, TAS PMID:9398857
- FAS (Fas cell surface death receptor): involved in, TAS PMID:10875918
- FGA (fibrinogen alpha chain): involved in, IMP (has input fibrinogen complex) PMID:18676163; IDA (has input FGA; has input FGB; has input FGG) PMID:8910396
- FGB (fibrinogen beta chain): involved in, IDA (has input FGA; has input FGB; has input FGG) PMID:8910396
- FGG (fibrinogen gamma chain): involved in, IDA (has input FGA; has input FGB; has input FGG) PMID:8910396
- GEMIN2 (gem nuclear organelle associated protein 2): involved in, IDA (has input SMN-Sm protein complex) PMID:21816274
- GEMIN5 (gem nuclear organelle associated protein 5): involved in, TAS PMID:11714716
- HACD1 (3-hydroxyacyl-CoA dehydratase 1): involved in, IDA PMID:25263524
- HFE (homeostatic iron regulator): involved in, TAS PMID:10638746
- HSF1 (heat shock transcription factor 1): involved in, IDA PMID:11583998
- IKBKG (inhibitor of nuclear factor kappa B kinase regulatory subunit gamma): involved in, IDA PMID:11113112
- IL1RAP (interleukin 1 receptor accessory protein): involved in, TAS PMID:7775431
- IL2RB (interleukin 2 receptor subunit beta): involved in, TAS PMID:2467293
- IRGM (immunity related GTPase M): involved in, IDA (part of positive regulation of autophagy) PMID:25891078
- JCHAIN (joining chain of multimeric IgA and IgM): involved in, IMP (has output dimeric IgA immunoglobulin complex) PMID:17237408
- KIFAP3 (kinesin associated protein 3): involved in, TAS PMID:8900189
- KMT2A (lysine methyltransferase 2A): involved in, IDA PMID:15199122
- KNTC1 (kinetochore associated 1): involved in, NAS PMID:11146660
- KPNA3 (karyopherin subunit alpha 3): involved in, TAS PMID:9435235
- LAMC1 (laminin subunit gamma 1): involved in, IDA PMID:15159456
- LIN7A (lin-7 cell polarity scaffold A): involved in, TAS PMID:9482110
- LLGL1 (LLGL scribble cell polarity complex component 1): involved in, IDA PMID:7542763
- LPXN (leupaxin): involved in, TAS PMID:9565592
- MAGI1 (membrane associated guanylate kinase, WW and PDZ domain containing 1): involved in, NAS PMID:9647739
- MATN1 (matrilin 1): involved in, TAS PMID:9083061
- MDM2 (MDM2 proto-oncogene): involved in, IDA PMID:10608892; IDA PMID:12915590
- MDM4 (MDM4 regulator of p53): involved in, IDA PMID:10608892
- MITF (melanocyte inducing transcription factor): involved in, IDA PMID:20530484
- NAPG (NSF attachment protein gamma): involved in, NAS PMID:11278501
- NDUFAF1 (NADH:ubiquinone oxidoreductase complex assembly factor 1): involved in, NAS PMID:11935339
- NEMF (nuclear export mediator factor): involved in, IMP PMID:25578875
- NFE4 (nuclear factor, erythroid 4): involved in, IDA PMID:11003662
- NHERF1 (NHERF family PDZ scaffold protein 1): involved in, TAS PMID:9430655
- NHERF2 (NHERF family PDZ scaffold protein 2): involved in, TAS PMID:9748260
- NIFK (nucleolar protein interacting with the FHA domain of MKI67): involved in, NAS PMID:11342549
- OCLN (occludin): involved in, TAS PMID:10749869
- OTX2 (orthodenticle homeobox 2): involved in, IDA PMID:20530484
- PALS2 (protein associated with LIN7 2, MAGUK p55 family member): involved in, NAS PMID:11311936
- PARD3 (par-3 family cell polarity regulator): involved in, TAS PMID:10934474
- PARD6B (par-6 family cell polarity regulator beta): involved in, IDA PMID:12545177
- PDE4DIP (phosphodiesterase 4D interacting protein): involved in, ISS PMID:11134006
- PEX14 (peroxisomal biogenesis factor 14): involved in, IDA PMID:21525035
- PICALM (phosphatidylinositol binding clathrin assembly protein): involved in, TAS PMID:8643484
- PML (PML nuclear body scaffold): involved in, IDA PMID:12915590
- PPARGC1A (PPARG coactivator 1 alpha): involved in, TAS PMID:14636573
- PPID (peptidylprolyl isomerase D): involved in, IDA PMID:18708059
- PPIH (peptidylprolyl isomerase H): involved in, TAS PMID:9570313
- PPP2R1A (protein phosphatase 2 scaffold subunit Aalpha): involved in, TAS PMID:9989501
- PTK2B (protein tyrosine kinase 2 beta): involved in, TAS PMID:10867021
- RANBP9 (RAN binding protein 9): involved in, TAS PMID:9817760
- REPS2 (RALBP1 associated Eps domain containing 2): involved in, TAS PMID:9422736
- RIMS1 (regulating synaptic membrane exocytosis 1): involved in, IDA PMID:11438518
- SLC25A46 (solute carrier family 25 member 46): involved in, IMP (has output MICOS complex) PMID:27390132
- SLC2A1 (solute carrier family 2 member 1): involved in, IDA PMID:18347014
- SLC7A9 (solute carrier family 7 member 9): involved in, TAS PMID:10799513
- SNX9 (sorting nexin 9): involved in, IDA PMID:15703209
- SOX9 (SRY-box transcription factor 9): involved in, IDA PMID:20530484
- TAPBP (TAP binding protein): involved in, IDA PMID:17947644
- TCAP (titin-cap): involved in, TAS PMID:9817758
- TEAD1 (TEA domain transcription factor 1): involved in, IMP PMID:20123905
- TEAD2 (TEA domain transcription factor 2): involved in, IMP PMID:20368466
- TFAP4 (transcription factor AP-4): involved in, IDA PMID:19505873; IEA
- TIAM1 (TIAM Rac1 associated GEF 1): involved in, IDA (has input RAC1; has input DVL2; part of regulation of non-canonical Wnt signaling pathway) PMID:23109420
- TP53 (tumor protein p53): involved in, IDA PMID:12915590
- TRAF1 (TNF receptor associated factor 1): involved in, TAS PMID:8069916
- TRAF2 (TNF receptor associated factor 2): involved in, TAS PMID:8702708; ISS; IEA
- TSPAN4 (tetraspanin 4): involved in, IDA PMID:9360996
- TUBGCP2 (tubulin gamma complex component 2): involved in, TAS PMID:9566967
- TUBGCP4 (tubulin gamma complex component 4): involved in, NAS PMID:10562286
- USH1C (USH1 protein network component harmonin): involved in, IDA PMID:26812018
- VAMP2 (vesicle associated membrane protein 2): involved in, ISS
- VAMP3 (vesicle associated membrane protein 3): involved in, TAS PMID:9885218
- VIL1 (villin 1): involved in, TAS PMID:2846586
- WAS (WASP actin nucleation promoting factor): involved in, TAS PMID:8625410
- WASF1 (WASP family member 1): involved in, NAS PMID:10381382
- WASF3 (WASP family member 3): involved in, TAS PMID:10381382
- WASL (WASP like actin nucleation promoting factor): involved in, TAS PMID:9422512
- WDR19 (WD repeat domain 19): involved in, IMP PMID:27932497
- WIPF1 (WAS/WASL interacting protein family member 1): involved in, TAS PMID:9405671
- YAP1 (Yes1 associated transcriptional regulator): involved in, IMP PMID:20123905; IDA PMID:20368466
- ZW10 (zw10 kinetochore protein): involved in, IDA PMID:11146660

Genes annotated directly: involved in, IEA (18):
- PRNP (prion protein (Kanno blood group))
- SPP2 (secreted phosphoprotein 2)
- BID (BH3 interacting domain death agonist)
- GMNN (geminin DNA replication inhibitor)
- AIMP2 (aminoacyl tRNA synthetase complex interacting multifunctional protein 2)
- CASP5 (caspase 5)
- CDK1 (cyclin dependent kinase 1)
- USP25 (ubiquitin specific peptidase 25)
- CCNB1 (cyclin B1)
- FREY1 (Frey regulator of sperm-oocyte fusion 1)
- LONP1 (lon peptidase 1, mitochondrial)
- SSBP3 (single stranded DNA binding protein 3)
- CASP1 (caspase 1)
- TGFBR3 (transforming growth factor beta receptor 3)
- DRC1 (dynein regulatory complex subunit 1)
- ATPAF1 (ATP synthase mitochondrial F1 complex assembly factor 1)
- CASP4 (caspase 4)
- ATF1 (activating transcription factor 1)

Genes annotated directly: involved in, ISS; IEA (6):
- RBPMS (RNA binding protein, mRNA processing factor)
- CAPN3 (calpain 3)
- HES5 (hes family bHLH transcription factor 5)
- HES1 (hes family bHLH transcription factor 1)
- SHANK1 (SH3 and multiple ankyrin repeat domains 1)
- NCKAP1L (NCK associated protein 1 like)

Identifier: GO:0065003
Synonyms: cellular protein complex assembly
Parent terms: is a cellular component assembly; is a protein-containing complex organization
Child terms with annotated genes: septin ring assembly (2); MHC protein complex assembly (21); peptide antigen assembly with MHC protein complex (21); SRP-dependent cotranslational protein targeting to membrane, signal sequence recognition (164); tubulin complex assembly (8); activation of transmembrane receptor protein tyrosine kinase activity (3); signal complex assembly (8); transforming growth factor beta receptor complex assembly (3); NADH dehydrogenase complex assembly (40); SCF complex assembly (2); COP9 signalosome assembly (5); synaptic vesicle priming (17); cytochrome complex assembly (46); protein-RNA complex assembly (284); myosin filament assembly (4); mitochondrial respiratory chain complex assembly (100); integrin activation (10); respiratory chain complex II assembly (4); SNARE complex assembly (13); SAGA complex assembly (1); TCR signalosome assembly (1); proteasome assembly (14); pore complex assembly (19); COPII vesicle coat assembly (27); clathrin coat assembly (21); chaperone-mediated protein complex assembly (25); protein polymerization (103); protein complex oligomerization (276); kinetochore assembly (29); dense core granule priming (3); radial spoke assembly (3); protein-DNA complex assembly (173); protein-lipid complex assembly (24); proton-transporting two-sector ATPase complex assembly (18); mitochondrial outer membrane translocase complex assembly (3); axonemal dynein complex assembly (39); death-inducing signaling complex assembly (3); podosome assembly (5); protein-containing complex assembly involved in synapse maturation (1); DNA repair complex assembly (10); ripoptosome assembly (2); canonical inflammasome complex assembly (10); AIM2 inflammasome complex assembly (2); non-canonical inflammasome complex assembly (4); integrator complex assembly (1); heterotrimeric G-protein complex assembly (1); pyroptosome complex assembly (2); beta-catenin destruction complex assembly (1); Wnt signalosome assembly (1); ESCRT complex assembly (1); eukaryotic translation initiation factor 2 complex assembly (1); TORC1 complex assembly (2); RNA polymerase I assembly (1); RNA polymerase II core complex assembly (2); RNA polymerase III assembly (1)
